# L-amino acid transmembrane transporter activity

Organism: Macaca mulatta
Source: Gene Ontology annotations
Aspect: molecular function
Evidence codes: IBA biological aspect of ancestor; IEA electronic annotation

Enables the transfer of an L-amino acid from one side of a membrane to the other. L-amino acids are the L-enantiomers of amino acids.

Genes annotated directly (1):
- SLC43A2 (solute carrier family 43 member 2): enables, IEA; IBA

Genes annotated directly: enables, IBA (7):
SLC7A7 SLC38A9 SLC38A11 SLC38A4 SLC38A8 SLC7A13 SLC38A10

Genes annotated directly: enables, IEA (4):
- CTNS (cystinosin, lysosomal cystine transporter)
- SLC3A1 (solute carrier family 3 member 1)
- SLC47A1 (solute carrier family 47 member 1)
- SLC22A2 (solute carrier family 22 member 2)

Genes annotated directly: enables, IBA; IEA (4):
- SLC43A1 (solute carrier family 43 member 1)
- SLC7A10 (solute carrier family 7 member 10)
- SLC7A5 (solute carrier family 7 member 5)
- SLC7A8 (solute carrier family 7 member 8)

Further genes annotated to more specific terms (46):
- MFSD12 (major facilitator superfamily domain containing 12)
- SFXN1 (sideroflexin 1)
- SFXN3 (sideroflexin 3)
- SLC15A4 (solute carrier family 15 member 4)
- SLC17A6 (solute carrier family 17 member 6)
- SLC17A7 (solute carrier family 17 member 7)
- SLC17A8 (solute carrier family 17 member 8)
- SLC1A1 (solute carrier family 1 member 1)
- SLC1A2 (solute carrier family 1 member 2)
- SLC1A3 (solute carrier family 1 member 3)
- SLC1A4 (solute carrier family 1 member 4)
- SLC1A5 (solute carrier family 1 member 5)
- SLC1A6 (solute carrier family 1 member 6)
- SLC1A7 (solute carrier family 1 member 7)
- SLC25A12 (solute carrier family 25 member 12)
- SLC25A13 (solute carrier family 25 member 13)
- SLC25A15 (solute carrier family 25 member 15)
- SLC25A18 (solute carrier family 25 member 18)
- SLC25A2 (solute carrier family 25 member 2)
- SLC25A22 (solute carrier family 25 member 22)
- SLC25A29 (solute carrier family 25 member 29)
- SLC25A45 (solute carrier family 25 member 45)
- SLC36A1 (solute carrier family 36 member 1)
- SLC36A2 (solute carrier family 36 member 2)
- SLC36A3 (solute carrier family 36 member 3)
- SLC36A4 (solute carrier family 36 member 4)
- SLC38A1 (solute carrier family 38 member 1)
- SLC38A2 (solute carrier family 38 member 2)
- SLC38A3 (solute carrier family 38 member 3)
- SLC38A5 (solute carrier family 38 member 5)
- SLC38A6 (solute carrier family 38 member 6)
- SLC38A7 (solute carrier family 38 member 7)
- SLC3A2 (solute carrier family 3 member 2)
- SLC66A1 (solute carrier family 66 member 1)
- SLC66A1L (solute carrier family 66 member 1 like)
- SLC6A20 (solute carrier family 6 member 20)
- SLC6A7 (solute carrier family 6 member 7)
- SLC7A1 (solute carrier family 7 member 1)
- SLC7A11 (solute carrier family 7 member 11)
- SLC7A2 (solute carrier family 7 member 2)
- SLC7A3 (solute carrier family 7 member 3)
- SLC7A4 (solute carrier family 7 member 4)
- SLC7A6 (solute carrier family 7 member 6)
- SLC7A9 (solute carrier family 7 member 9)
- TMEM44 (transmembrane protein 44)
- UCP2 (uncoupling protein 2)

Identifier: GO:0015179
Parent terms: is a amino acid transmembrane transporter activity; is a carboxylic acid transmembrane transporter activity
Child terms with annotated genes: L-ornithine transmembrane transporter activity (5); L-histidine transmembrane transporter activity (5); L-valine transmembrane transporter activity (1); L-glutamate transmembrane transporter activity (16); L-alanine transmembrane transporter activity (9); L-asparagine transmembrane transporter activity (4); L-aspartate transmembrane transporter activity (9); L-cystine transmembrane transporter activity (3); L-glutamine transmembrane transporter activity (8); L-isoleucine transmembrane transporter activity (2); L-lysine transmembrane transporter activity (9); L-leucine transmembrane transporter activity (7); L-methionine transmembrane transporter activity (1); L-phenylalanine transmembrane transporter activity (1); L-proline transmembrane transporter activity (7); L-serine transmembrane transporter activity (4); L-threonine transmembrane transporter activity (1); L-tryptophan transmembrane transporter activity (2); L-cysteine transmembrane transporter activity (3); L-hydroxyproline transmembrane transporter activity (1); L-arginine transmembrane transporter activity (13); L-kynurenine transmembrane transporter activity (1); N(6),N(6),N(6)-trimethyl-L-lysine transmembrane transporter activity (1)
